Organism: Homo sapiens
Source: miEAA, miRTarBase mature

microRNAs (72):
hsa-miR-103a-2-5p, hsa-miR-125a-3p, hsa-miR-138-2-3p, hsa-miR-141-5p, hsa-miR-181a-5p, hsa-miR-181b-5p, hsa-miR-181c-5p, hsa-miR-181d-5p, hsa-miR-196a-3p, hsa-miR-197-3p, hsa-miR-214-5p, hsa-miR-26a-5p, hsa-miR-3150b-3p, hsa-miR-3202, hsa-miR-320a-3p, hsa-miR-323b-5p, hsa-miR-3678-5p, hsa-miR-3912-3p, hsa-miR-3915, hsa-miR-3928-3p, hsa-miR-410-5p, hsa-miR-4262, hsa-miR-4436b-3p, hsa-miR-4476, hsa-miR-4632-5p,
hsa-miR-4649-5p, hsa-miR-4685-5p, hsa-miR-4689, hsa-miR-4710, hsa-miR-4742-5p, hsa-miR-4777-5p, hsa-miR-4784, hsa-miR-4802-5p, hsa-miR-494-5p, hsa-miR-518d-5p, hsa-miR-518e-5p, hsa-miR-518f-5p, hsa-miR-519a-5p, hsa-miR-519b-5p, hsa-miR-519c-5p, hsa-miR-520c-5p, hsa-miR-522-5p, hsa-miR-523-5p, hsa-miR-526a-5p, hsa-miR-544a, hsa-miR-552-3p, hsa-miR-576-5p, hsa-miR-6071, hsa-miR-6508-5p, hsa-miR-6514-3p,
hsa-miR-6717-5p, hsa-miR-6721-5p, hsa-miR-6729-5p, hsa-miR-6735-5p, hsa-miR-6738-3p, hsa-miR-6811-3p, hsa-miR-6828-3p, hsa-miR-6837-5p, hsa-miR-6858-5p, hsa-miR-6876-5p, hsa-miR-6879-5p, hsa-miR-6894-5p, hsa-miR-7113-5p, hsa-miR-7154-3p, hsa-miR-765, hsa-miR-766-5p, hsa-miR-769-3p, hsa-miR-7843-5p, hsa-miR-7977, hsa-miR-8067, hsa-miR-877-3p, hsa-miR-92a-3p

microRNA set: RPL13A
